GO term: protein localization to cleavage furrow
Species: Macaca mulatta
Database: Gene Ontology annotations
Description: A process in which a protein is transported to, or maintained in, a location within a cleavage furrow.
Identifier: GO:1905345
Synonyms: protein localisation in cleavage furrow; protein localisation to cleavage furrow; protein localization in cleavage furrow
Parent terms: is a protein localization to membrane; is a protein localization to cell division site; is a protein localization to cell periphery
Aspect: biological process
Evidence codes: IEA electronic annotation

Genes annotated directly (2):
- RAB11FIP3 (RAB11 family interacting protein 3): involved in, IEA
- ARF6 (ADP ribosylation factor 6): involved in, IEA
